Meckel syndrome
Homo sapiens, Alliance of Genome Resources disease annotations

A ciliopathy that is characterized by renal cystic dysplasia, occipital encephalocele, polydactyly (post axial), hepatic developmental defects, and pulmonary hypoplasia.

Identifier: DOID:0050778
Synonyms: Meckel Gruber syndrome; MKS
Parent terms: is a ciliopathy
Child terms with annotated genes: Meckel syndrome 9 (1); Meckel syndrome 10 (1); Meckel syndrome 11 (1); Meckel syndrome 12 (1); Meckel syndrome 1 (1); Meckel syndrome 2 (1); Meckel syndrome 3 (1); Meckel syndrome 4 (1); Meckel syndrome 5 (1); Meckel syndrome 6 (1); Meckel syndrome 7 (1); Meckel syndrome 8 (1); Meckel syndrome 14 (1); Meckel syndrome 13 (1)
Evidence codes: IEA electronic annotation

Associated genes (10):
- B9D1 (B9 domain containing 1): implicated via orthology, IEA based on B9d1 (Mmu)
- CC2D2A (coiled-coil and C2 domain containing 2A): implicated via orthology, IEA based on Cc2d2a (Mmu)
- CEP55 (centrosomal protein 55): implicated via orthology, IEA based on Cep55 (Mmu)
- MKS1 (MKS transition zone complex subunit 1): implicated via orthology, IEA based on Mks1 (Mmu), mks-1 (Cel)
- NPHP4 (nephrocystin 4): implicated via orthology, IEA based on nphp-4 (Cel)
- RPGRIP1L (RPGRIP1 like): implicated via orthology, IEA based on Rpgrip1l (Mmu)
- TBC1D32 (TBC1 domain family member 32): implicated via orthology, IEA based on Tbc1d32 (Mmu)
- TMEM231 (transmembrane protein 231): implicated via orthology, IEA based on tmem-231 (Cel)
- TMEM67 (transmembrane protein 67): implicated via orthology, IEA based on Tmem67 (Mmu), mks-3 (Cel)
- TXNDC15 (thioredoxin domain containing 15): implicated via orthology, IEA based on Txndc15 (Mmu)

Further genes annotated to more specific terms (7):
- NPHP3 (nephrocystin 3)
- KIF14 (kinesin family member 14)
- TMEM216 (transmembrane protein 216)
- B9D2 (B9 domain containing 2)
- CEP290 (centrosomal protein 290)
- TCTN2 (tectonic family member 2)
- TMEM107 (transmembrane protein 107)
